Organism: Escherichia coli K-12
Source: Gene Ontology annotations
Aspect: molecular function
Evidence codes: IBA biological aspect of ancestor; IDA direct assay; IEA electronic annotation

Genes annotated directly (2):
- yeiG: enables, IDA PMID:16567800; IEA; IBA
- frmB: enables, IDA PMID:16567800; IEA; IBA

GO term: S-formylglutathione hydrolase activity
Catalysis of the reaction: S-formylglutathione + H2O = formate + glutathione + H+.
Identifier: GO:0018738
Parent terms: is a thiolester hydrolase activity
